Mucor mucedo: curated Gene Ontology annotations
Source: UniProt-GOA
Evidence codes: NAS non-traceable author statement

trisporic acid biosynthetic process (biological process, GO:0046842)
- tdh (4-dihydromethyl-trisporate dehydrogenase): involved in, NAS PMID:8828234

oxidoreductase activity, acting on hydrogen as donor, NAD or NADP as acceptor (molecular function, GO:0016696)
- tdh: enables, NAS PMID:8828234
